PCDHGB1
Homo sapiens, Enrichr library BioPlex 2017

Set type: proteins that physically interact with the named protein or belong to its complex
Resource: http://bioplex.hms.harvard.edu/

Genes (68):
- ITFG1 (integrin alpha FG-GAP repeat containing 1)
- TNFSF9 (TNF superfamily member 9)
- PCDH18 (protocadherin 18)
- FGFRL1 (fibroblast growth factor receptor like 1)
- PCDH10 (protocadherin 10)
- LRFN1 (leucine rich repeat and fibronectin type III domain containing 1)
- PCDH20 (protocadherin 20)
- PKN3 (protein kinase N3)
- FAR2 (fatty acyl-CoA reductase 2)
- RPL23 (ribosomal protein L23)
- TRAPPC5 (trafficking protein particle complex subunit 5)
- NEK7 (NIMA related kinase 7)
- PTPRF (protein tyrosine phosphatase receptor type F)
- FAM171A1 (family with sequence similarity 171 member A1)
- FAT4 (FAT atypical cadherin 4)
- PCDHGA11 (protocadherin gamma subfamily A, 11)
- PODXL2 (podocalyxin like 2)
- PCDH7 (protocadherin 7)
- ATP2B4 (ATPase plasma membrane Ca2+ transporting 4)
- ADGRL1 (adhesion G protein-coupled receptor L1)
- DNAJC19 (DnaJ heat shock protein family (Hsp40) member C19)
- GPD2 (glycerol-3-phosphate dehydrogenase 2)
- OPA3 (outer mitochondrial membrane lipid metabolism regulator OPA3)
- TTC28 (tetratricopeptide repeat domain 28)
- FREM2 (FRAS1 related extracellular matrix 2)
- DCHS1 (dachsous cadherin-related 1)
- C2CD2L (C2CD2 like)
- PCDHGC3 (protocadherin gamma subfamily C, 3)
- PTPRU (protein tyrosine phosphatase receptor type U)
- PCDHGB3 (protocadherin gamma subfamily B, 3)
- PCDHGB4 (protocadherin gamma subfamily B, 4)
- PCDHGB5 (protocadherin gamma subfamily B, 5)
- SDK2 (sidekick cell adhesion molecule 2)
- ALG5 (ALG5 dolichyl-phosphate beta-glucosyltransferase)
- FLT4 (fms related receptor tyrosine kinase 4)
- PCDHGC4 (protocadherin gamma subfamily C, 4)
- NLRX1 (NLR family member X1)
- ARL8B (ARF like GTPase 8B)
- CELSR1 (cadherin EGF LAG seven-pass G-type receptor 1)
- SPECC1 (sperm antigen with calponin homology and coiled-coil domains 1)
- CDON (cell adhesion associated, oncogene regulated)
- SDCBP (syndecan binding protein)
- NRP2 (neuropilin 2)
- USP30 (ubiquitin specific peptidase 30)
- CELSR3 (cadherin EGF LAG seven-pass G-type receptor 3)
- PCDH19 (protocadherin 19)
- PKP2 (plakophilin 2)
- PTPRS (protein tyrosine phosphatase receptor type S)
- FAM171A2 (family with sequence similarity 171 member A2)
- PCDHB2 (protocadherin beta 2)
- CENPN (centromere protein N)
- PCDHGA9 (protocadherin gamma subfamily A, 9)
- CELSR2 (cadherin EGF LAG seven-pass G-type receptor 2)
- PCDHB16 (protocadherin beta 16)
- CDH3 (cadherin 3)
- PCDHGA7 (protocadherin gamma subfamily A, 7)
- CNTN1 (contactin 1)
- MISO1 (mitochondrial inner membrane subdomain organizer 1)
- TMTC2 (transmembrane O-mannosyltransferase targeting cadherins 2)
- PCDH9 (protocadherin 9)
- PCDHGA12 (protocadherin gamma subfamily A, 12)
- LEMD3 (LEM domain containing 3)
- NEK4 (NIMA related kinase 4)
- PTPRK (protein tyrosine phosphatase receptor type K)
- ATP7B (ATPase copper transporting beta)
- ACOT9 (acyl-CoA thioesterase 9)
- ATP2B2 (ATPase plasma membrane Ca2+ transporting 2)
- PCDHGB2 (protocadherin gamma subfamily B, 2)
